HES2 (hes family bHLH transcription factor 2)
Homo sapiens, ChEA3, GTEx co-expression library

Content: the 300 genes whose expression follows the factor's most closely across GTEx samples

Co-expressed genes (300):
LAD1, RAB25, SACK1H, LYPD3, PKP3, EVPL, RHOV, PTK6, TMEM79, LY6D, IQANK1, GPR87, CRYBG2, PLEKHN1, GRHL1, CLCA2, SOX15, NECTIN1, C6orf132, C19orf33, GRHL3, CCDC120, NMU, SFN, PROM2,
EPHA1, TACSTD2, TMEM40, TPRXL, JUP, TRIM29, IGSF3, GJB5, S100A14, NCCRP1, MAB21L4, ALDH3B2, CALML3, AQP3, SULT2B1, SDC1, TTC22, RARG, PGLYRP3, CDCP1, KRT5, S100A16, ZBTB7C, RAPGEFL1, GIPC1,
RAB38, GLTP, KLF5, TP53AIP1, TMEM184A, CAPNS2, NECTIN4, PPL, CARD14, SACK1C, MIR205HG, MAL2, TTLL12, KLK11, EPHX3, ZNF185, CAPN1, SCEL, IVL, FABP5, BNIPL, RAET1E, KLK8, RIPK4, ESRP1,
IRF6, CERS3, DSG1-AS1, EDAR, NIPAL1, CRYBG1, REEP4, IPPK, EVPLL, DSG3, CD164L2, LINC00958, ABTB3, CRABP2, GSDMC, ZNF750, TPRG1, SMAGP, DAPL1, BARX2, FAM135A, PLD2, EIF6, RHBDL2, CWH43,
IL20RB, ZDHHC13, LINC02178, IL18, SACK1G, EPS8L1, CBLC, TP63, SH3GL1, LINC02560, TRIM16, EPHA2, SPINT1, SERPINB5, RNF225, SLURP1, TMPRSS11F, STAP2, SRD5A1, GID8, ZDHHC5, A2ML1, SERPINB13, SACK1B, GRHL2,
VAV3, GNA15, RELCH, HNRNPA1P33, SCRIB, RCC2, PRRG4, GPR157, ENDOU, SEMA3F, CLTB, RAB11A, GSTP1, ARF6, PKP1, FZD10, STK24, INAVA, MPZL2, PHLDB3, KRT15, SPPL3, CLIC3, PERP, BICD2,
CNFN, PPP1R13L, DSC2, SOWAHC, MAPK13, GJB2, VSIG10L, PGLYRP4, KRT13, ESRP2, PLA2G3, OVOL1, LTB4R2, DSC3, RNF222, N4BP3, CYSRT1, TMEM254, SLC39A2, GGT6, GRB7, PARD6G, USH1G, GJB3, KLK10,
RASSF10, TMPRSS11GP, SPINK5, TGM1, CELSR1, PYM1, TFAP2C, DGKA, DUSP7, FGFBP1, WNT7B, VPS4B, PGM2, CSTA, KDF1, TFAP2A, IRX4, ARHGEF5, LTB4R, RCOR1, EFNA4, LPAR5, C15orf62, SACK1A, GJB6,
FERMT1, TMEM134, FOXN1, SH2D3A, SLC27A4, CCDC137, IL1RN, IL36R, ADGRF4, DHRS1, HOXB1, SPRR1B, FAABTP, CDC42BPG, MARK2, SPRR1A, ALS2CL, SLC61A1, S100A2, TECR, RDH13, C1orf116, MALL, TMEM154, NLRX1,
RABGGTA, SDR16C5, SGPL1, DEGS2, RAET1L, RAB10, PITX1, FAM110C, GM2A, DTX2, DSP, RHOD, EPHB3, RAB27B, DENND2C, EHF, BAIAP2, CDKN2B, CRB3, ZBTB5, TMPRSS11A, SERPINB2, CHMP4C, TUFT1, MREG,
OTOP3, ARHGEF19, AMMECR1, MPZL3, RHCG, PHACTR4, RNF223, DLK2, ZBTB7B, KLK7, NIBAN2, TMPRSS11BNL, TINCR, DUOXA1, PAX9, SACK1F, SDR42E1, KLF3, RGS12, SDCBP2, MINK1, LINC00640, OR7E91P, RBBP8NL, MTA2,
RPS6KB2, HMGCR, MAST4, WFDC21P, ZNF440, KLK13, RREB1, CPA4, RDH12, TMPRSS11D, CDCA4, ARHGAP32, GBP6, SBSN, TXN, SEMA4B, RAB14, TMPRSS13, ATG9B, SLC25A43, TBC1D10A, EFNA3, TMPRSS4, LRATD1, SQLE
